Organism: Homo sapiens
Source: Harmonizome dataset GO Biological Process Annotations 2025
Set type: biological process
Association: gene-biological process associations from curated gene annotations
Measurement: association by literature curation

Genes (15):
- SOX9 (SRY-box transcription factor 9)
- ADAMTS12 (ADAM metallopeptidase with thrombospondin type 1 motif 12)
- EFEMP1 (EGF-like fibulin extracellular matrix protein 1)
- GDF5 (growth differentiation factor 5)
- WNT9A (Wnt family member 9A)
- PTPN11 (protein tyrosine phosphatase non-receptor type 11)
- NR5A2 (nuclear receptor subfamily 5 group A member 2)
- CHADL (chondroadherin like)
- GREM1 (gremlin 1, DAN family BMP antagonist)
- TGFBR1 (transforming growth factor beta receptor 1)
- PTHLH (parathyroid hormone like hormone)
- SNAI2 (snail family transcriptional repressor 2)
- ADAMTS7 (ADAM metallopeptidase with thrombospondin type 1 motif 7)
- NKX3-2 (NK3 homeobox 2)
- WNT11 (Wnt family member 11)

Gene list: negative regulation of cartilage development
Any process that decreases the rate, frequency, or extent of cartilage development, the process whose specific outcome is the progression of the cartilage over time, from its formation to the mature structure. Cartilage is a connective tissue dominated by extracellular matrix containing collagen type II and large amounts of proteoglycan, particularly chondroitin sulfate. (Gene Ontology, GO_0061037)
Link: http://amigo.geneontology.org/amigo/term/GO:0061037
